Organism: Homo sapiens
Source: Harmonizome dataset PFOCR Pathway Figure Associations 2024
Set type: pathway
Association: protein-pathway associations extracted from figures in published literature
Measurement: association by literature curation

Genes (61):
- CXCR3 (C-X-C motif chemokine receptor 3)
- IFNA14 (interferon alpha 14)
- TNFSF11 (TNF superfamily member 11)
- TBKBP1 (TBK1 binding protein 1)
- MYD88 (MYD88 innate immune signal transduction adaptor)
- SPP1 (secreted phosphoprotein 1)
- IKBKE (inhibitor of nuclear factor kappa B kinase subunit epsilon)
- TLR9 (toll like receptor 9)
- PIAS4 (protein inhibitor of activated STAT 4)
- IFNA6 (interferon alpha 6)
- IFNA13 (interferon alpha 13)
- TNFAIP3 (TNF alpha induced protein 3)
- IRF1 (interferon regulatory factor 1)
- TNFRSF17 (TNF receptor superfamily member 17)
- IFNA21 (interferon alpha 21)
- PIAS1 (protein inhibitor of activated STAT 1)
- IFNA7 (interferon alpha 7)
- IRF3 (interferon regulatory factor 3)
- TYK2 (tyrosine kinase 2)
- IFNA4 (interferon alpha 4)
- STAT3 (signal transducer and activator of transcription 3)
- CXCR4 (C-X-C motif chemokine receptor 4)
- STAT2 (signal transducer and activator of transcription 2)
- TANK (TRAF family member associated NFKB activator)
- NRP1 (neuropilin 1)
- TNFRSF13C (TNF receptor superfamily member 13C)
- AZI2 (5-azacytidine induced 2)
- ZBP1 (Z-DNA binding protein 1)
- TLR7 (toll like receptor 7)
- IRF9 (interferon regulatory factor 9)
- TLR4 (toll like receptor 4)
- TNFSF4 (TNF superfamily member 4)
- IFNA5 (interferon alpha 5)
- IRF4 (interferon regulatory factor 4)
- IFNA17 (interferon alpha 17)
- TIRAP (TIR domain containing adaptor protein)
- TLR3 (toll like receptor 3)
- SOCS3 (suppressor of cytokine signaling 3)
- TRADD (TNFRSF1A associated via death domain)
- IFIH1 (interferon induced with helicase C domain 1)
- IRF7 (interferon regulatory factor 7)
- IFNA16 (interferon alpha 16)
- RIPK2 (receptor interacting serine/threonine kinase 2)
- TLR8 (toll like receptor 8)
- PIAS2 (protein inhibitor of activated STAT 2)
- IFNA2 (interferon alpha 2)
- MAP3K7 (mitogen-activated protein kinase kinase kinase 7)
- IFNAR2 (interferon alpha and beta receptor subunit 2)
- PDC (phosducin)
- IFNA8 (interferon alpha 8)
- FADD (Fas associated via death domain)
- IRF2 (interferon regulatory factor 2)
- IFNK (interferon kappa)
- IFNA10 (interferon alpha 10)
- TNFSF13 (TNF superfamily member 13)
- TRAF3 (TNF receptor associated factor 3)
- IFNW1 (interferon omega 1)
- PIAS3 (protein inhibitor of activated STAT 3)
- IRF8 (interferon regulatory factor 8)
- IKBKB (inhibitor of nuclear factor kappa B kinase subunit beta)
- SOCS1 (suppressor of cytokine signaling 1)

Gene list: PMC3060320__F2
Schematic illustration of signalling within the type I interferon (IFN) system (Pathway Figure Optical Character Recognition, )
Study: PMC3060320
Link: https://pfocr.wikipathways.org/figures/PMC3060320__F2.html
